microRNA set: BCR
Species: Homo sapiens
Database: miEAA, miRTarBase mature

microRNAs (11):
- hsa-miR-3202
- hsa-miR-3141
- hsa-miR-6781-5p
- hsa-miR-10a-5p
- hsa-miR-744-5p
- hsa-miR-4743-5p
- hsa-miR-4768-3p
- hsa-miR-6125
- hsa-miR-6853-5p
- hsa-miR-197-3p
- hsa-miR-6877-5p
